Structure: somite 18
Species: Danio rerio
Database: Alliance of Genome Resources curated wild-type expression
Description: Undifferentiated mesodermal component of early trunk or tail segment 18 or metamere, derived from paraxial mesoderm; forms the myotome, sclerotome and perhaps dermatome.
Identifier: ZFA:0000853
Parent terms: is a somite
Aspect: zebrafish anatomy

Genes expressed here (2):
- myhz1.1 (myosin, heavy polypeptide 1.1, skeletal muscle): (Larval:Protruding-mouth, RNA in situ) PMID:24523292; (Hatching:Pec-fin, RNA in situ) PMID:24523292
- myhz1.3 (myosin, heavy polypeptide 1.3, skeletal muscle): (Larval:Protruding-mouth, RNA in situ) PMID:24523292; (Hatching:Pec-fin, RNA in situ) PMID:24523292
